Gene set: ak1
Species: Homo sapiens
Database: Harmonizome dataset GeneRIF Biological Term Annotations
Description: adenylate kinase 1. Adenylate kinase is an enzyme involved in regulating the adenine nucleotide composition within a cell by catalyzing the reversible transfer of phosphate group among adinine nucleotides. Three isozymes of adenylate kinase have been identified in vertebrates, adenylate isozyme 1 (AK1), 2 (AK2) and 3 (AK3). AK1 is found in the cytosol of skeletal muscle, brain and erythrocytes, whereas AK2 and AK3 are found in the mitochondria of other tissues including liver and heart. AK1 was identified because of its association with a rare genetic disorder causing nonspherocytic hemolytic anemia where a mutation in the AK1 gene was found to reduce the catalytic activity of the enzyme. [provided by RefSeq, Jul 2008] (NCBI Entrez Gene Database, 203)
Set type: biological term
Association: gene-biological term associations from literature-supported statements describing functions of genes
Measurement: association by literature curation

Genes (9):
ACP1 AK1 AK7 AK8 ENTPD1 GSK3B KCNJ11 MAPT PRKAA1
